ADP:phosphate antiporter activity
Danio rerio, Gene Ontology annotations

Enables the transfer of ADP from one side of a membrane to the other according to the reaction: ADP(out) + phosphate(in) = ADP(in) + phosphate(out).

Identifier: GO:0140988
Synonyms: ADP:inorganic phosphate antiporter activity; inorganic phosphate:ADP antiporter activity
Parent terms: is a ADP transmembrane transporter activity; is a organophosphate:phosphate antiporter activity
Aspect: molecular function
Evidence codes: IBA biological aspect of ancestor; ISS sequence or structural similarity

Genes annotated directly (2):
- slc25a24 (solute carrier family 25 member 24): enables, ISS
- slc25a23b (solute carrier family 25 member 23b): enables, IBA
